cystic kidney disease
Drosophila melanogaster, Alliance of Genome Resources disease annotations

A kidney disease that is characterized by the formation of cysts (fluid-filled sacs) in and around the kidney.

Identifier: DOID:2975
Synonyms: cystic kidney; cystic kidney diseases; cystic kidneys; Cystic Renal Disease
Parent terms: is a kidney disease
Child terms with annotated genes: Senior-Loken syndrome (4); renal-hepatic-pancreatic dysplasia (1); Meckel syndrome 12 (1); polycystic kidney disease (77); Joubert syndrome 1 (1); Joubert Syndrome 2 (2); ventriculomegaly - cystic kidney disease (1); cystic renal dysplasia (1); nephronophthisis (15); Multicystic Dysplastic Kidney (2)
Evidence codes: IEA electronic annotation

Associated genes (14):
- LanA (Laminin A): implicated via orthology, IEA based on Lama5 (Mmu)
- Eph (Eph receptor tyrosine kinase): implicated via orthology, IEA based on Ephb4 (Mmu)
- shi (shibire): implicated via orthology, IEA based on Dnm2 (Mmu)
- CG15923 (uncharacterized protein): implicated via orthology, IEA based on Tmem67 (Mmu)
- Pvf1 (PDGF- and VEGF-related factor 1): marker via orthology, IEA based on PDGFA (Hsa)
- dpp (decapentaplegic): implicated via orthology, IEA based on BMP4 (Hsa)
- Myc (Myc): implicated via orthology, IEA based on MYC (Hsa)
- robo2 (roundabout 2): implicated via orthology, IEA based on Robo1 (Mmu)
- robo1 (roundabout 1): implicated via orthology, IEA based on Robo1 (Mmu)
- Oseg2 (Outer segment 2): implicated via orthology, IEA based on ift172 (Dre)
- sli (slit): implicated via orthology, IEA based on Slit2 (Mmu)
- BicC (Bicaudal C): implicated, CEA (BicC<5>) PMID:28406902; CEA (BicC<5>) PMID:31635379; CEA (Df(2L)RA5|BicC<5>) PMID:28406902; 5 more | implicated via orthology, IEA based on Bicc1 (Mmu)
- Cep290 (Centrosomal protein 290kDa): implicated via orthology, IEA based on Cep290 (Mmu)
- robo3 (roundabout 3): implicated via orthology, IEA based on Robo1 (Mmu)

Further genes annotated to more specific terms (88):
Acer, Ae2, Akt, Alg9, Alr, Ance, arr, Atg6, B9d1, Cc2d2a, Cep164, CG11760, CG13284, CG31809, CG31810, CG32454, CG33181, CG45105, CG9581, cher, crb, CrebB, CtsB, Cyp4d20, Cyp4d21,
Delta, dnd, Drip, dtr, DZIP1, Eglp2, Eglp3, Eglp4, Galphas, GCS2alpha, HDAC6, if, IFT54, INPP5E, kay, Klp64D, ktub, L, mgl, Mks1, mTor, neb, nec, niki, nompB,
Nos, Oseg6, oxt, Pkd2, Prip, Ptx1, rempA, S6k, shv, sima, Sod1, Sod3, spidey, Spn27A, Spn28B, Spn28Da, Spn28F, Spn31A, Spn38F, Spn42Dc, Spn42Dd, Spn43Aa, Spn47C, Spn53F, Spn55B,
Spn88Ea, Spn88Eb, Stam, Stat92E, stg, sug, Timp, TMEM216, twe, Wdr62, wol, wts, yki
